Organism: Mus musculus
Source: DoRothEA, low-confidence levels D and E
Confidence scale: A (highest, curated) to E (lowest, predicted from motifs or co-expression)

Confidence E, positive mode of regulation (877):
1700013H16Rik 1700040F15Rik 2310057M21Rik 3830403N18Rik 4833420G17Rik 4931414P19Rik 4933402N03Rik 4933405L10Rik 4933424G06Rik 5730480H06Rik 6030458C11Rik 9430015G10Rik Aaas Aacs Aanat Abca5 Abca7 Abcc1 Abhd10 Abhd11 Abhd12b Abhd18 Abitram Acad10 Acad12
Acad8 Acad9 Acbd6 Accs Acox3 Acsl5 Actr5 Adck1 Adck5 Adcy3 Adcy6 Adgrd1 Adgrf5 Adora3 Adpgk Agbl2 Agk Agxt Akna Alad Aldh2 Aldh8a1 Alg5 Alg6 Alkbh3
Amdhd2 Anapc2 Anapc4 Anapc5 Angel2 Ankib1 Ankmy1 Ankrd13a Ap4b1 Ap4m1 Ap5z1 Apbb2 App Aptx Arel1 Arg1 Arhgap12 Arhgap27 Arhgap30 Arl14ep Arl16 Armc12 Armc7 Armcx4 Armcx5
Asah2 Aspscr1 Aste1 Asxl2 Ate1 Atg10 Atg13 Atosb Atp13a2 Atp6ap1l Atraid Atxn7l1 Axin2 B3galt4 B4galt7 Banf1 Batf2 Bbof1 Bbs4 BC048403 Bcl2l10 Bcs1l Bean1 Bhmt2 Bivm
Bkgd Bola1 Borcs5 Borcs8 Brat1 Brms1 C1qtnf6 Ca8 Cacna2d4 Calcoco1 Cars2 Catsperg1 Catsperg2 Cbr4 Cc2d1b Ccdc150 Ccdc180 Ccdc191 Ccdc24 Ccdc77 Ccer2 Ccl28 Ccnh Ccr4 Cd8a
Cdh2 Cdhr2 Cdk15 Cdk2 Cdk5rap1 Cdk5rap3 Ceacam15 Ceacam9 Celf4 Cenps Cep128 Cep15 Cep162 Cep164 Cep43 Cfap74 Chat Chfr Chkb Chn2 Chrng Chsy3 Ciao3 Ciita CK137956
Clba1 Clcnka Clcnkb Clec4a1 Clec9a Clint1 Clk2 Cln3 Clpp Cmc1 Cmtm5 Cnksr3 Cnot6 Cnpy2 Cntn5 Coa5 Col13a1 Col14a1 Commd3 Commd4 Coq4 Coq6 Coq8b Coro1c Cox18
Cox19 Crlf1 Crygs Csf2ra Csmd2 Csnk1g1 Ctdsp1 Ctrb1 Ctxn3 Cxcl16 Cyb561d2 Cyp1a2 Cyp2r1 Cyp4a10 Cyp4a30b Cyp4a31 Cyp4a32 Cysrt1 D2hgdh D630039A03Rik Dag1 Dalrd3 Dcaf15 Dcaf4 Ddt
Ddx27 Decr1 Decr2 Dedd2 Def6 Dennd10 Dennd1b Derl2 Dhx58 Dhx8 Dlg2 Dmap1 Dmgdh Dna2 Dnaaf5 Dnah17 Dnah3 Dnai2 Dnm2 Dock8 Dpy19l3 Dsn1 Dus2 Dus4l Dusp28
Dync2li1 Dzank1 E2f8 Edrf1 Eef1akmt2 Ehbp1 Ehmt1 Ehmt2 Eif1ad Eif2b1 Eif4enif1 Elac1 Elac2 Elmod2 Elmod3 Epb41 Ephx2 Ercc5 Erich4 Ermap Ermard Ermardl2 Etnk2 Exoc1 Exog
Exosc1 Exosc8 Exosc9 Faap24 Fahd2a Fam162a Fam204a Fam76a Fancl Fancm Fasl Fastk Fat3 Fbxl9 Fbxo38 Fbxo4 Fcrl6 Fdxacb1 Fkbp15 Fmc1 Foxr2 Foxred1 Fpgt Frmd8 Frs3
Fsaf1 Fshb Fut1 Fxr1 Fyn Gab3 Galr1 Garin1a Gbp5 Gdf9 Gdpgp1 Gfm1 Gipc2 Gjd4 Gla Glb1l Glb1l3 Gle1 Glmn Glt8d1 Glyctk Gmpr2 Gnmt Golga1 Golgb1
Gpatch2 Gpatch3 Gphr Gps1 Gramd1c Grk6 Gsg1 Gstk1 Gstm5 Gstz1 Gtf2ird2 Gtf3c2 Gtpbp3 Gucy1a2 H2ap Hars2 Haus1 Haus3 Haus6 Hddc3 Henmt1 Hepacam Hexd Hint2 Hmgcs2
Hmgn3 Hnrnph2 Hoxa3 Hp1bp3 Hps4 Hspbap1 Hyal1 Ifngr1 Igflr1 Ilrun Immp1l Ing4 Inmt Inpp5d Ipcef1 Ippk Iqcc Iqcg Irak4 Isy1 Itgax Jkamp Jkampl Jpt2 Kcng4
Kcnip4 Kcnk7 Kcnv1 Kctd15 Khdrbs2 Kif11 Kif13a Kif22 Kif4 Klk15 Kntc1 Kri1 Krit1 Krt36 Krtap5-2 Lbhd1 Letm2 Letmd1 Lgals2 Lhfpl5 Lhx6 Limch1 Lims1 Lipt1 Llgl2
Lmf1 Lmf2 Lmln Lpcat1 Lpxn Lratd2 Lrba Lrig2 Lrrc23 Lrrc75a Lta LTO1 Lyplal1 Lyrm9 Lyve1 Magea1 Magea10 Magea14 Magea2 Magea3 Magea4 Magea5 Magea6 Magea8 Magea9
Man1b1 Mapk4 Mapkapk3 Mbd3l2 Mcee Mcm7 Mcm9 Mcrs1 Mcu Med30 Med6 Mesp1 Metap1d Mettl17 Mettl23 Mfn1 Mgme1 Mgst1 Mitd1 Mix23 Mknk1 Mks1 Mlst8 Morf4l1 Mov10l1
Mppe1 Mrfap1 Mrm1 Mrrf Mrtfb Mthfsd Mtif3 Mtmr10 Mtmr14 Mtrf1 Naglu Nagpa Nanos3 Napsa Nbeal2 Ncoa6 Nde1 Ndufa7 Neil1 Nek3 Nek8 Nfe2 Nfic Nfs1 Nipa1
Nit2 Nlrc5 Nmral1 Npepl1 Nprl3 Nrg4 Nsl1 Nsmce4a Nudt13 Nudt18 Numbl Nup43 Nxn Oard1 Ociad1 Odad3 Olah Or10a2 Or10a5 Or6c65 Orai3 Osgep Osmr Otud7b Oxld1
Pabpc1l Pabpn1l Parp2 Parp3 Pask Pbx4 Pcbd2 Pcbp1 Pcyox1l Pdcd6 Pdss1 Pear1 Pex11g Pex16 Pfkfb3 Pgap2 Pgap3 Phaf1 Phf19 Phf7 Phkg2 Pick1 Pidd1 Piezo2 Pigb
Pigbos1 Pigw Pisd Pitpna Pjvk Pla2g6 Plaa Plekha7 Plekhb1 Plekhg4 Plk5 Plpp6 Pmel Pmfbp1 Pms1 Pnpla7 Poc5 Polh Poli Poll Polm Pop5 Ppara Ppcs Ppox
Ppp1r21 Ppp1r37 Ppp1r3e Ppwd1 Prag1 Prmt7 Proca1 Prr22 Psmb6 Psme3ip1 Psmf1 Pstk Ptcd1 Ptcra Ptp4a3 Ptpn18 Pttg1ip Ptx4 Pudp Puf60 Qprt R3hcc1l Rab11fip5 Rab27a Rab4b
Rabepk Rabgef1 Rad51d Rad54b Raet1d Raet1e Rapgefl1 Rars2 Rassf2 Rassf8 Rbm34 Rbm45 Rbm5 Rccd1 Recql5 Relch Rer1 Retreg3 Rex2 Rfc1 Rfesd Rflna Rfx2 Rhbdd3 Rhebl1
Rinl Ripply2 Rnf138 Rnf138rt1 Rnf170 Rpl3l Rpn1 Rpp30 Rps25 Rpusd2 Rreb1 Rslcan18 Rufy1 Rwdd3 Saal1 Sapcd1 Sars2 Scimp Scnm1 Scnn1a Scyl3 Sdhaf4 Sec14l1 Sec22a Sepsecs
Septin14 Set Setd4 Setdb2 Sfxn5 Sgk3 Sgms1 Sh3rf2 Sh3yl1 Shf Shpk Siglecg Sin3b Sirt1 Sirt3 Sirt4 Sirt5 Sirt7 Skic8 Skp2 Slc10a2 Slc11a1 Slc25a14 Slc25a35 Slc25a37
Slc25a41 Slc25a45 Slc27a6 Slc35a1 Slc35b3 Slc35d1 Slc35e3 Slc35h1 Slc37a4 Slc38a7 Slc4a5 Slc51a Slc66a3 Slc75a1 Slx Slx4 Slx4ip Slxl1 Sly Smarcc1 Smim7 Smpdl3b Smug1 Snx15 Snx31
Sorbs2 Sp4 Spaca9 Spata7 Spata9 Spdye4a Spdye4b Spg7 Sphk2 Spindoc Spmip9 Srcap Sri Srpk3 Ss18l1 Stac3 Stat3 Stau1 Stk16 Stk38 Stn1 Stpg3 Stx18 Sugp1 Supt7l
Swi5 Swsap1 Sycp3 Syt17 Sytl2 Tada2a Tarbp2 Tars2 Tas2r137 Tatdn3 Taz Tbc1d14 Tbc1d9b Tcf3 Tcf7 Tcta Tepsin Tespa1 Tex264 Tgds Thbs3 Them4 Thoc1 Thyn1 Timcc
Timm44 Timmdc1 Tkfc Tmco6 Tmem128 Tmem138 Tmem143 Tmem161b Tmem168 Tmem170 Tmem175 Tmem185a Tmem201 Tmem219 Tmem222 Tmem234 Tmem273 Tmem42 Tmem53 Tmem60 Tmem62 Tmem72 Tmem80 Tmem86b Tmigd3
Tmod4 Tmprss3 Tmub2 Tnfrsf17 Tnnt3 Tnrc6a Tnrc6b Top3a Topors Tpk1 Tprkb Traip Trappc12 Trappc13 Trappc2l Trappc4 Trappc5 Trappc6a Trim39 Trim41 Trim45 Trip10 Trip4 Trit1 Trmo
Trmt2a Trmu Trp73 Trpt1 Tsc1 Tsen2 Tspan10 Tspan18 Ttc13 Ttc34 Ttc39a Ttll3 Tubb3 Tut1 Txndc9 Txnrd3 Tysnd1 Ube2e1 Ube2e3 Ube3d Ubr2 Ubxn11 Uckl1 Upf3a Uros
Usf1 Usp54 Utp6 Vangl1 Vipas39 Vma12 Vps13d Vps33a Vps33b Vps39 Vps51 Vps52 Vrk3 Vstm5 Vwa3a Vwc2 Wbp2nl Wdr24 Wdr37 Wdr45 Wdr74 Wdr81 Wdr88 Wdr90 Wipi2
Wrap73 Xlr Xpa Yae1d1 Yju2b Zbtb14 Zbtb48 Zbtb8os Zcchc7 Zdhhc6 Zfp108 Zfp109 Zfp114 Zfp174 Zfp182 Zfp185 Zfp202 Zfp212 Zfp235 Zfp251 Zfp335 Zfp457 Zfp462 Zfp526 Zfp534
Zfp595 Zfp606 Zfp61 Zfp623 Zfp668 Zfp688 Zfp69 Zfp7 Zfp706 Zfp738 Zfp760 Zfp78 Zfp820 Zfp839 Zfp93 Zfp941 Zfp942 Zfp943 Zfp944 Zfp945 Zfp946 Zfp947 Zfp953 Zfp961 Zfp978
Zfp979 Zfp980 Zfp981 Zfp984 Zfp985 Zfp986 Zfp987 Zfp988 Zfp989 Zfp990 Zfp991 Zfp992 Zfp993 Zfp994 Zfp995 Zfy1 Zfy2 Zfyve27 Zkscan3 Zkscan4 Zkscan7 Zmym1 Zmym6 Zmynd15 Zscan10
Zscan26 Zxdc

Transcription factor: Zkscan6 (zinc finger with KRAB and SCAN domains 6)
